Organism: Homo sapiens
Source: miEAA, GO Annotations indirect mature

microRNAs (84):
- hsa-miR-103a-2-5p
- hsa-miR-106a-3p
- hsa-miR-1207-5p
- hsa-miR-1224-5p
- hsa-miR-1237-3p
- hsa-miR-1265
- hsa-miR-1267
- hsa-miR-128-3p
- hsa-miR-129-5p
- hsa-miR-1304-5p
- hsa-miR-130b-5p
- hsa-miR-155-5p
- hsa-miR-192-3p
- hsa-miR-211-5p
- hsa-miR-2115-3p
- hsa-miR-2116-5p
- hsa-miR-216a-3p
- hsa-miR-22-5p
- hsa-miR-3120-5p
- hsa-miR-3128
- hsa-miR-3147
- hsa-miR-3171
- hsa-miR-3182
- hsa-miR-3191-5p
- hsa-miR-326
- hsa-miR-330-5p
- hsa-miR-361-5p
- hsa-miR-3613-3p
- hsa-miR-3614-3p
- hsa-miR-367-5p
- hsa-miR-3671
- hsa-miR-3680-3p
- hsa-miR-3681-3p
- hsa-miR-377-3p
- hsa-miR-3915
- hsa-miR-3928-3p
- hsa-miR-4328
- hsa-miR-4425
- hsa-miR-450a-1-3p
- hsa-miR-4652-3p
- hsa-miR-4666b
- hsa-miR-4677-5p
- hsa-miR-4684-3p
- hsa-miR-4689
- hsa-miR-4720-5p
- hsa-miR-4736
- hsa-miR-4743-3p
- hsa-miR-4747-5p
- hsa-miR-4753-3p
- hsa-miR-4763-3p
- hsa-miR-4776-3p
- hsa-miR-4799-3p
- hsa-miR-5011-3p
- hsa-miR-518c-5p
- hsa-miR-5196-5p
- hsa-miR-548ao-5p
- hsa-miR-548ax
- hsa-miR-5582-3p
- hsa-miR-5585-5p
- hsa-miR-5588-5p
- hsa-miR-5692a
- hsa-miR-593-3p
- hsa-miR-607
- hsa-miR-6076
- hsa-miR-6764-3p
- hsa-miR-6797-3p
- hsa-miR-6814-5p
- hsa-miR-6817-3p
- hsa-miR-6818-3p
- hsa-miR-6824-3p
- hsa-miR-6844
- hsa-miR-6846-3p
- hsa-miR-6858-5p
- hsa-miR-6873-3p
- hsa-miR-6888-3p
- hsa-miR-6895-3p
- hsa-miR-7110-3p
- hsa-miR-7150
- hsa-miR-7843-3p
- hsa-miR-7849-3p
- hsa-miR-8055
- hsa-miR-8066
- hsa-miR-8485
- hsa-miR-942-5p

microRNA set: estrogen binding (GO:0099130)
